Gene set: MP_ABNORMAL_INTERVENTRICULAR_SEPTUM_MORPHOLOGY
Species: Mus musculus
Database: MSigDB 2026.2.Mm, Mammalian Phenotype Ontology
Description: any structural anomaly of the wall between the two lower chambers of the heart; the ventricular septum consists of a very small membranous portion just beneath the aortic valve, and a large thick muscular portion consisting of three sections including the inlet septum, the trabecular septum, and the outlet septum
Exact source: MP:0000281

Members (337):
Ntf3, Kif7, Gpc3, Gata5, Fes, Tbx5, Nkx2-5, Sall4, Smyd1, Egln1, Ccp110, Vegfa, Dock1, Pds5a, Dnah5, Ly6e, Cmtm3, Dnai1, Matr3, Cc2d2a, Klf3, Tnni3, Edn1, Mrtfb, Aip,
Ift25, Ackr3, Mosmo, Vangl2, Tcf7l2, Hoxa1, Myl2, Cxcl12, Cybb, Ep300, Setd5, Ntrk3, Opa3, Zswim8, Meis1, Slc39a8, Dnm2, Abl1, Pepd, Hexim1, Lama5, Slc5a7, Gata3, Npat, Evl,
B9d1, Kdm1a, Tfap2a, Smad6, Pdgfra, Dvl2, Nodal, Pcnt, Nipbl, Pierce1, Otud6b, Traf6, Mrgprd, Slit2, Jag1, Fgfrl1, Arid1a, Cbx6, Mecom, Fkbp1b, Hand2os1, Psen1, Gbx2, Nprl3, Adamts3,
Odad2, Rpgrip1l, Atp2a2, Jup, Phc1, Baz1b, Pitx2, Pparg, Ppp2r5c, Cmip, Foxc1, Foxp1, Hhex, Ift140, Klk1, Mir1a-2, Pkd1, Sema3c, Pmm2, Crim1, Sinhcaf, Adam19, Smad7, Sos1, Daw1,
Zic2, Cir1, Slit3, Igf2r, Rbpms, Epo, Tbx1, Bmp4, Zfpm2, Hdac2, Psph, Adgrg6, Men1, Prickle1, Ptcd1, Ror2, Ap2b1, Sufu, Pdpn, Luzp1, Srsf10, Mmp21, Vcan, Efna1, Ptk7,
Zmynd11, Morc2a, Ovol2, Atg16l1, Pnpla2, Dand5, Pkd2, Ryr2, Nr1d2, Pcsk6, Kctd15, Rere, Capza2, Rala, Tent5c, B9d2, Ins2, Foxh1, Pax3, Cyp51, Acvr2b, Ece1, Adcy9, Ncor2, Dhx35,
Ptpn11, Ccn1, Ssr1, Tbx20, Arhgap29, Nf1, Robo1, Pdlim3, Mmp9, Smarca4, Scube3, Baiap2, Hectd1, Rpl5, Ccn3, Gja1, Cep290, Nfatc1, Mgrn1, Hand2, Grk2, Smarcd3, Smg9, Ednra, Foxc2,
Xpnpep1, Ltbp1, Cert1, Dctn5, Lefty1, Kat6a, Bicra, Taco1, Cited2, Plagl1, Chd7, Ywhae, Zfp366, Osr1, Bicc1, Tbx3, Carm1, Jmjd6, Pogz, Slc7a7, Hat1, Heg1, Fam120b, Ddx3x, Hspb8,
Daam1, Fgf15, Dusp8, Zic3, Kdm6a, Nos3, Casz1, Lbx1, H13, Raf1, Plvap, Agtr2, Vcam1, Psme4, Atp11a, Hand1, Adamts6, Ppp1r13l, Dnaaf4, 4933434E20Rik, Tulp4, Gja5, Ripply3, Pbx1, Epor,
Flna, Pax9, Tgfb2, Gys1, Megf8, Hoxb4, Rxra, Chtop, Jarid2, Cog6, Cfap53, Ate1, Fendrr, Mylk3, Dnah11, Mybphl, Naca, Anks6, Actn2, Myh10, Dhrs3, Aldh1a2, Alpk3, Col4a2, Sox4,
Adgrl2, Tgfbr3, Sh3pxd2b, Loxl2, Il6, Rnf4, Hic2, Ift88, Syt1, Cplane1, Cxcr4, Thbs1, Rfx3, Ephb4, Dnmt3b, Sirt1, Pcsk5, Otud7b, Cers1, Crebbp, Chd4, Prrc2b, Mmachc, Pbrm1, Sptbn1,
Lin28a, Crkl, Tll1, Gbe1, Adam17, Plxnd1, Pdgfrb, Cntrl, Gata4, Zbtb14, Ehbp1l1, Wdr11, Cyp26b1, Pip5k1c, Foxj1, Actn4, Brd2, Arid2, Des, Qrich1, Ccdc39, Sh3pxd2a, Nat8f5, Gldc, Tab1,
Glyr1, Xirp2, Lrp2, Drc1, Pgap2, Txnrd2, Trip11, Hey2, Nxn, Tctn2, Trp53bp2, Bmpr2, Trappc10, Nsd2, Jun, Pnn, Fras1, Wdfy3, Pds5b, Gas2l2, Cfc1, Idua, Slc39a4, Fkbp1a, Ssr2,
Sox11, Fbln1, Cav3, Mycn, Shroom3, Bmp10, Pigv, Cav1, Fgfr2, Calr, Ltbp4, Mapk7
